Organism: Homo sapiens
Source: KEA3, prePPI library (part 2 of 2)
Content: binding partners predicted by PrePPI

Interacting proteins, continued:
GTF2B GRB10 XRCC5 ITIH2 RHOA VLDLR CDKN1A RGSL1 ZNF185 KRT7 IGKV1-5 PDZD9 TRMT10C FARSA SMC3 AP3D1 NOX4 OR51E1 PDCD6IP STAB1 AP4E1 LGALS3 MAPRE3 POTEI CCN1
JAK2 FRZB RASAL3 DYNLT1 TNFSF11 ANKZF1 PTPRO PPP1R9B SMG7 TPT1 TRAF1 ISL2 GABBR1 MEGF10 FRMD7 PECAM1 PCDHGA8 DKK1 HTR1A BIRC7 SEMA3F PTBP1 SH2D1B VAV1 DIPK2A
DNAJA2 CHRNB1 RAP2A CCNT1 PRKACG ANKS3 CENPE STIP1 OMG NEK4 RFX6 KLF2 CD96 ID4 EBF2 ANKRD62 PDLIM2 PLA2G2D TPTE BCOR SELENOP MMP12 UMOD PSG8 SOD2
LARP6 LCP1 IL11RA USP4 SH3GL1 MAPKAPK3 KCNB1 TSPAN6 RUSC2 PLS3 MYL4 CLK2 ADM FGF17 NOTCH3 LGALS1 FKBP8 RPH3A TSSK4 CIP2A LEF1 CDKN2A CDH5 MAP3K5 CXCL10
HBP1 MPZ ACTB CCL17 PIK3CA CD276 MAPK1 NWD2 HP1BP3 TACR3 LIFR YWHAE GRIK3 PARP4 CNTNAP2 C5orf63 IBA57 LRRK2 LILRB2 MTA2 FLT3LG TUBGCP2 UBXN1 SMAD4 PPP3R1
RSPO4 UVRAG RNF10 KDM6B NOL3 KRT5 COL14A1 ERBB2 TDRD3 GRAP2 CCL26 FCGR1BP ARFIP1 ANKAR TGFBR1 LMAN1 PLAT RNASEL PTPN21 PTPRS POT1 FANK1 PLEKHA3 SCARF2 ATOH7
CCNI2 CDX1 CAPN5 TIMM23 ASB3 NUDCD3 DLL3 KLHDC7A CENPI POU1F1 MRPL35 NR0B1 TAF3 ARHGEF2 CST8 JUP NPTX2 COL6A1 ADRA2C PNPLA2 GPR183 FOXQ1 SKI DNAJB9 SVEP1
POU6F2 BMP5 RBL1 ORC5 IGHV4-59 USP6NL TIMM50 PROS1 PHLDB1 CTDSPL CEACAM21 EIF3H KCND2 CPLANE2 ITM2C POU6F1 LIN7C PPP2R1A AP2B1 TNK1 ZBTB38 ASNS HECTD1 GPIHBP1 ZBTB47
UBE2E1 IL17F PTPRC PIWIL2 TSPAN12 XPOT AFAP1 ANKRD45 RIT2 PEX14 SOCS3 PITPNM3 SCARB1 APTX IRAK3 GRB2 KPNA6 AP3M1 VASN FCMR ITFG2 PFDN5 TLR4 CTNNA1 FAT3
IL17C HMCN1 EGF GNAS C19orf47 NECTIN2 MTSS1 APOA5 RARRES1 PSMD5 NUP88 CCND1 NKX2-2 LAYN SLC12A2 KIT CHCHD3 LAT2 ACP1 APOE PLK1 ACR GOLGA4 CADM1 CDC37
FARP2 TLK2 LRP3 ZNF488 TNPO3 RAB5C TBC1D7 KCTD9 PSG5 EGFL6 P2RX1 PLXNA1 BIN1 IL20RB ECM2 DAP CLK1 KCNA1 NSDHL EDN3 ART1 CAV2 ITGB1 RTF2 SHF
INHBC CDK4 GJB1 RPL36AL DBX1 COL8A2 PLPP3 IGSF10 NUDT4 ITGA6 KCTD12 RPS15A DUSP2 DCX SLURP1 SBF2 IGLC1 TOM1 IGSF3 APC GAPVD1 MSH6 TAX1BP1 MYRIP BHLHA15
BAIAP2L2 EXOC4 IGDCC3 USH1G STYK1 CTNND1 DEPTOR AFAP1L1 ATL3 BCAR1 H2BC10 DLX6 GJA5 CASP4 UBE2N ERCC2 DOK7 TECTA PCDH9 SIK1 PITX1 LMNA BMP3 RBMS3 RUNX3
ADGRA3 VPS26C CCKAR ANKRD34B SIRPG CPNE9 MUSK FBXL8 SLC25A5 CKAP2 RSPH14 FNDC4 TNRC6B CDKL4 MSN EPS8L3 RGL3 GREM2 RIN1 SLC49A3 THBS1 OXSR1 KLF4 RGS22 PRNP
HOXA11 RUNX1 EDA TUBB4B SRGAP3 RABIF ZMYM2 BMP2 TRIM3 RPRD1A CD300LB MAP3K10 CSTB NUAK1 EXOC3L2 NEURL1 PAX1 NAAA NCR1 NGLY1 NME1 HDAC4 PPP2CB HECTD4 GSTK1
TREM2 ARRB1 GRIN2A MIER1 BTG1 RNF126 GP1BB CD93 POR GCLC HAVCR1 CERKL FGD4 SPHK1 DLG4 ACTN1 NEGR1 XCR1 TSLIG3A PTPN1 RAB8A ZNF618 LRP1 IGHG1 EFEMP2
CHRNG WDR77 ITGA5 CNTF SP100 SLAMF1 P4HA2 CRYGD MYL3 MALT1 RGS3 FDFT1 TMEM25 CAPN7 ALX1 NTSR2 HSP90B1 RAB18 FNBP1L GRK5 KLHL40 KCNA2 OSTF1 HSPA4 HSP90AA1
GABRE TNFRSF8 CHL1 USH2A ANXA4 PRKCH STX2 CTNNA2 GPRC6A TOMM40 H2AX NCK2 SEMA3B FGF23 CAMK4 UTP15 CD1B OPHN1 POU3F4 LMO7 LILRB1 PTPA HOXA6 HBB EDNRB
SPARCL1 TRPV1 NLE1 C2CD2L DAB2 LIN7A SCUBE1 IPO8 PROK2 IDH3A IGFBP7 PTPRM SH2D7 GLA FBXO25 FGF8 ETV7 CXADR HLA-DMA SACK1A RIMBP3B VEGFB SCGB1A1 STAT4 PLXNA2
WWP2 PSG6 ZNF287 MYO1C SEZ6L2 CDKN2D PLEK2 GPA33 LRP11 HESX1 TUBB4A EPB41L4A PEX2 FOXE3 CAMKK1 TXN SIX2 TBX20 PPP1CA XPO7 VWA7 TRAPPC12 NEU4 INPP5D STK4
MCL1 SNX31 SPINDOC RBM10 ITSN2 PDXK CSTA PF4 KCNQ4 FOXN3 NEK3 YWHAZ FRMD4A ULK1 KRT8 NQO2 TOR1AIP1 PALS2 CAMTA1 SEMA6B GRK4 RASGRF1 XPO5 ADCYAP1R1 STAB2
NID2 ALKBH3 PSMG2 EPO BAHCC1 ELOA3P ACVR1 ACKR2 FRMD6 APBB2 SLC4A4 AGFG2 LYST TRIM47 SPC25 STX1B SLC24A2 ALDOA PRSS58 EDNRA TDRD7 REEP1 TSNARE1 E2F3 RIMS2
PKM TACC2 FKBP9 SHB SIGLEC1 IGHG2 FGF2 BTNL2 UBB LRP2 NUDT17 COL20A1 GSN ZC3H7B CACNA1C RPTOR HRNR SGK1 HLA-DOA BAG5 FCER1A CXCR2 PAX3 PINK1 IL7R
SESN2 CD40LG CAP2 RIOK2 CDCP1 IGHV3-9 CPXM2 EPS8L1 RNF8 USP20 RANBP3L POGLUT3 GABPB1 FEM1C GREM1 OBSL1 PCGF2 WNK2 SEMA4G VHL HOXC13 ZFP64 TNKS2 CD82 HNF1A
NAV3 NPM1 ANKIB1 WIZ CACNA1S OSGIN1 FZD4 ABCA8 NPAS4 SYT15 PKP4 RAB3C RAG2 IGKV2D-28 FCAR LAIR2 PNKP BTG2 RNF115 ITGA2B ANKS1A ABCB9 TNFSF15 FOXM1 SSC5D
FCHSD1 LRATD1 HIRA BGN GBX2 CD84 SMURF1 LRRN4CL TNFRSF4 BLK PCDHB9 RIPK2 LEPR PLAUR L3MBTL4 WDR27 SREBF2 DZANK1 PDE6G MEIS3P2 VSIG1 H3C13 SLITRK2 FSTL5 MIDEAS
C2CD2 IL1RAPL1 RPS7 EFNA5 BABAM2 CBLN3 LAMB4 NPTN MYBPH PCDHGA1 TBC1D22B GPR3 IL23R SUFU BMPR2 ZER1 CDC25B IKBKB GRAPL SOX17 ACAP1 NCR3 SSH1 RRP12 PDLIM4
AGAP6 ARHGEF17 NECTIN3 STX4 ACOT11 PCDHGC5 DYNC1LI1 TOMM34 MAMDC2 HRG CERK CCR1 E2F1 RPL36A LMX1B LHX5 KCNIP3 SP4 PHLPP2 SOX15 OXTR CAMK2D SFRP5 CUL4A BARD1
FRMPD3 IL20 SEMA6A TRPM3 MYRF ARHGEF16 TBC1D9 HEXIM1 KRT86 BMP7 FGD2 ATIC IGHV3-11 NTPCR EIF5 ARIH2 KIF1B APOA4 HLA-DPA1 TENM3 TRPC1 KAT2A OIT3 DNM3 AGRP
RARS1 CST3 TRPM7 FOXE1 FZD3 PTPRB XPO4 PITX3 FNDC5 PTPRE GNB3 GBP2 PDPK1 IGLC6 KIR2DS1 TNFAIP2 PTPN9 THOC6 SOX6 ROR1 GADD45B ITGB2 CMTR2 OTP MAP3K19
PPP3CB ICA1 GNB1 MYLK PIF1 TUBG1 DIRAS3 FABP3 PDLIM3 OBSCN MC3R CASP10 PCDHB16 ARHGEF39 OTX2 NSUN2 IL3 ESRP2 NME2 TBC1D3F UMPS NKX2-3 UBTD1 IGKV2-30 RBM14
CHADL AHSA1 GTF2H1 ZNF24 OSBPL1A CD83 CBLN1 IL12RB2 IBTK MAP1B PRKAR2B NMU DNAJC1 BLNK SNX17 LANCL2 RPL9 CUTA NEK1 PLB1 DIPK2B MPP3 PRKAA2 TBP TIPARP
ZGPAT SNX24 FGF22 STK16 GRIA1 DGKD PLCB1 NSD2 UCP2 KITLG TAT TBX4 WAS FUS TUBB2A OSBP2 WFIKKN2 TELO2 CFAP65 UTS2R STAP1 TRAF6 CNP HTATSF1 NASP
AXIN2 ADAP1 HEXB PDGFRA SYK EPS15L1 LGALS9 RARG NRCAM COBLL1 PIK3R1 CHD2 FCHSD2 IRF4 IRX3 FAM234B GLP2R MDFI KANK2 ABI3 VPREB1 PLA2G2A PSG7 FANCG COL12A1
FGF7 PLD2 IGLV3-21 SPP1 TLR6 RBM41 GRIN2B MAPK13 NTRK2 CXCL8 IL6ST NABP1 VTCN1 TBC1D30 MGARP GSTM3 HERC5 COPB1 SSTR3 ANKRD28 EPS8L2 CEP43 PSME1 PARD3 PCDH11X
CUL1 PDGFD ELAVL2 VCAN DOCK5 COL4A1 LRIG3 CHST11 ADCK5 IL17A NDST2 HOXC8 INPPL1 CDC16 AGAP1 MYO16 ERCC4 ARTN SMARCA1 DGCR2 ALOX5AP STK32B PAMR1 TRIM42 CASS4
DAZ1 SYNJ1 CAPN13 PCDHGA10 PLK3 KCNC2 GNA12 KLF10 ELF5 SNX9 CASP8 CHRND CCNYL3 ADAMTSL4 DENND5A XAB2 HSF4 STK32C KCNE1 POU3F2 PIK3C2G MYCBP CDC7 NUP133 RIN3
GABRG3 SLC25A13 CTCF MPZL1 IGLV1-47 STK25 CDC14A HK2 BRD4 CDH19 ARID1A RNPC3 RPS6 ANXA2 ESPN IGKV5-2 DKK2 LMCD1 CHRNA7 SCN5A HEG1 ZNF263 PRKAB2 FCN3 BTNL8
CD300LG ZP4 CELF4 KCNN4 LSAMP POLDIP2 PEX10 PDLIM1 KAZN EMC3 CNR1 NUCLEOLIN AAK1 ROR2 CDX4 HES7 TRIM38 IQGAP2 MRPS5 ESRRG FES THBS2 NUP153 CEACAM16 NDUFS4
ICOSLG SKP2 BARHL1 IQSEC3 ANGPTL4 NKX2-6 CD1A KLHL22 PPP1R12B MOV10L1 RARB CASP6 CD244 GPR65 P2RY1 SH3D19 PCDHGA12 HOXD4 LILRB4 GDF15 CHRM5 NGEF ARHGAP1 SKAP1 PLAC1
CDON SOCS1 SPON2 WDR53 PRSS3 FOXJ2 CRH CTNNBIP1 HDAC1 EIF1AD DDIAS WNT10A XPO1 DSCAML1 ADAM28 SARNP ARHGEF38 PI4KA ZP1 TUBB6 ERBB4 FAT2 SCN1B ALCAM SBF1
SNX7 THEM6 TOM1L2 AK4 ADCY2 RPL21 AMIGO3 SEMA7A FBLN2 CDC6 CEP57 NDC1 STK40 OVOL2 ABI1 EFEMP1 DLG5 ETS2 RGS9 FGF11 BRSK1 BARX1 AP1G2 VEGFD PLA2G4B
GRM8 CHEK1 GABRR3 UBE2V2 RBBP9 PVR CLIP3 ARHGAP10 IRX1 DLX4 PLEKHG3 ZFYVE16 PLEK PCNA GIPC1 PRKD1 CLEC12B NPFFR1 PACSIN2 IGLV2-14 GSTP1 CABLES2 LIF TGFB1 WDR12
STK24 EMD NFAT5 DYRK3 GDF7 PHLDB2 CNPPD1 SEC24B CDH18 MYL9 NBN RHOG ZFP91 UBE2G2 TNFRSF19 HYKK RNF168 CXCL3 CD3E EIF5A RALGAPA1 IARS1 EVPL USP36 CLCA4
CSE1L MORC3 RPL23A EPHA6 ITIH6 IRAK1 PPP2CA COBL NTM DHH SPEG STAR CAMKV MLKL CKS2 CRYBG3 LRIG1 IL10 CX3CL1 DCC CHAF1B HTT GRIK5 INPP5J CST11
GABRA2 DUSP8 KCNQ2 UBR3 PRICKLE1 TPM1 NEIL1 PTPRF MOB4 TRDC SPINT1 PPP2R2C NR6A1 KLK13 TBC1D23 FOXA1 NR1D1 PPP3CA FAF1 TIAM1 CADM4 TRPM8 FABP1 KLK5 FRMPD4
FNBP1 OLFM1 HOXB9 RUFY3 KCNIP2 FEM1A ZBTB7C SIX4 ABLIM3 HINFP LRRC25 ATP1B1 PKP1 KY MPL ULBP2 PFKL RBP2 RXFP3 MYLK2 PGAP1 PRAG1 DUX1 STAC PAAF1
CAMK2B COG1 DLGAP2 GAS2L3 MAPK8 PLEKHG5 IGLV3-1 MT-CO2 TBK1 NUP93 USP9X FADS2 TPM3 CUZD1 CXCL1 TP53 ACOT9 ALS2 IGKV1-16 NUP85 SMPD3 SEL1L HERPUD1 DSC1 TNF
DNAJC3 ENDOG HDAC10 ATP2A3 GRB7 HSD17B10 EEF1B2 DOCK7 RPS28 MRPS15 SYT17 GALR3 GRIN3B CCR3 AHI1 AKAP13 HDAC2 ELP1 KCNB2 LIG4 PSMD12 HRH1 HUWE1 PTPN23 MAPK8IP3
RAPSN TRMT1L ACVR2B MSX1 NAA10 SH2D3A CDHR1 RPS6KA4 FLG2 ECT2 SALL3 GNRHR CD74 PANX1 NISCH TAF9 ARID5B FDXACB1 TAF1 ADA EPB41 SSBP1 CMTM8 TEAD1 R3HCC1L
CARS2 S100A2 BZW1 GRK7 CLTCL1 STX11 NUDT22 SAG TIE1 CDKN1B FASLG AMIGO2 RNF6 TIMD4 FLNA GPLD1 IL2 RNF180 GNAZ FN3KRP KLF9 RBM27 RNF103 PTK2B FAH
CABP4 RUNDC1 RFWD3 RGS4 ZNF114 INF2 INHA MTA1 TCAP TBX15 FARP1 FGF12 SUN2 DMBX1 UBC CD27 IGHV3-23 SCARA5 RGS14 GRK6 RAB7A EIF2AK2 GORASP1 ARFGEF1 TBX3
NANS PLEC SEMA3C EHF RABGAP1 DAXX PCSK6 MEIS2 PRAMEF10 AP3M2 PLSCR2 IGLON5 RFC3 DUSP12 TLR1 MTPN MEIS3 SYNPO2L DRD1 PXK CRYAA TRAPPC5 RHOBTB3 TRAF5 LHB
TRIM16L IQGAP1 PATE4 TAF1L CFAP43 PSIP1 NTN1 VAPA ANKRD31 MLST8 IFNL1 TENM4 KCNA10 PCDH11Y RCN2 SH3RF1 CNTN2 FAM187A TRAF3IP2 TMEM62 EFNA2 SYT1 C6orf120 MARVELD2 CHRM2
RHBDL3 MYBL1 CBR1 KHDC3L GAS7 AGAP11 CACNA1G PRKCB CDH1 HACD3 GIT2 NBEAL1 SHD TP53RK TUBB CDKL1 CSF3R PSD2 ARHGEF12 ARMC8 DOCK1 LHX8 HMCN2 HSPB7 DOCK3
NPY2R CEBPZ WDR81 VDAC1 NOSTRIN MTF2 PCDHB6 CNKSR2 UNC5C REL NKX6-1 PRKAR1B ROCK1 ECSIT EIF2B1 CCNJ IGF1R CD7 FRMD1 EDEM3 ARAF LAMP1 NFAM1 NHERF2 KRT18
RANBP2 PTGDS LMTK1 PRMT2 ELMO2 GCLM C2 SERPINE2 KLF1 PROZ ASPRV1 NRDE2 PLEKHA7 DNAJA3 FAM124A TBPL2 ID3 YWHAB SH3PXD2A NRXN3 DCDC2 LATS1 AP2A2 INS PTGDR2
MMP10 SPACA3 RNF151 HOXB13 ADGRF5 H1-7 PDK3 CDK5R1 PCDH19 DCLK1 RHPN1 CD200R1L SIGLEC8 CDC20 TRIM25 FOXO3 GRIN3A GPX1 IL5 TSSK2 LIMK1 IQSEC2 SAMD5 CCDC33 RPL28
IGHV1-46 RPA1 BRD1 TCHH NOXO1 TRIM35 DOP1B SAMD1 PRRC1 RNF7 RBM38 PDE6H CNTN6 ARFGAP3 CEND1 RIMS1 CSNK1G1 HELLS USP49 KCNK16 NHERF1 PTEN EIF3M LIN28A FBN1
PPARGC1A TYSND1 TTPA ANKH SRF KPNA5 KAT6A FNDC7 PLA2G3 TSC1 SOX8 TBL3 BTC CD80 EXOC3L4 ZFYVE1 PROX1 DNAI1 DYRK1B ADCY1 SNX21 EPHA3 TOMM70 SOS2 ESR2
MAVS ESYT1 IGHV3-48 KLHL42 DIPK1C WHRN FLT3 CALR GLIS3 RPL18A TARS2 CTNND2 IFT70A OAZ1 ADCY7 PPP1R14B PTPN13 HLA-DQA1 SACK1B CPEB1 BCAM STAT1 NRAP RIMBP3 SKIL
AP1M2 HERPUD2 IPO5 DNAI4 ANKRD20A2P ASB8 SH2D3C SETDB1 CDH16 NKX2-8 NHLRC1 SHC4 BIRC2 SMARCC2 PRKAB1 SLC8A1 FOS IGLV2-11 BTNL9 LAPTM4B PTPRQ PARP12 BBS7 GHRHR SPTA1
APEX1 LAT CCNYL2 PCDHB1 FTMT COPG2 TRBC2 WT1 CHD5 EIF2S2 MAPK4 HOXB5 SRP72 MAP1A TEAD4 NDUFS1 CFLAR IGFBP5 TGM6 MAP3K2 CDX2 GML ELFN2 MUL1 HSPB9
DOK3 HSPA2 MST1R SNCAIP STOM RIPK4 ARHGAP4 MAP2K6 DEPDC7 SEC61B COMP FOXA3 DCAF12L1 CST6 CNR2 EIF2S1 ADGRB2 MFAP3 RBFOX2 ADAMTS10 NLK ZAN MAP3K13 ADAM17 EPHB6
CDC34 CILP PTPN2 NRBP2 ITGB5 SRPK1 NEBL SLAMF8 PPP5C SIPA1 WDR18 MAP3K11 RASGRP4 TNRC6C HRAS LGR4 HIP1R FERMT2 DAG1 CAT EDARADD ITLN1 AHNAK RNF112 NID1
FGA ADGRL4 SPOCD1 RAD18 PPP2R1B DICER1 ANAPC10 FOSL1 PRDM2 SOS1 GJD4 TRIM16 CPNE3 TRPM5 IKZF3 AREG ANKRD55 IGFBP2 PTPN6 TRMT2A PTAFR NDC80 PLEKHM1 IYD RHBDD1
EPHB4 CNOT9 CD47 FSTL3 CALU MCOLN3 PADI6 TUBA1A KIAA1755 KRIT1 EZH1 HTR2A LRRC71 GPR101 GAB1 CD63 CSNK1G2 AQP1 RAB27A TUFM H1-6 SPDYA BAG1 AAMDC BAAT
HBS1L DEGS1 NFYC KCNJ3 F11R EPHA2 AMIGO1 DGCR8 WDR6 SH3GLB1 ANKK1 CDK11B SIAH1 AK7 CELF2 UNC119 LGR5 DLG1 VCPIP1 BOLL TTC28 RASA1 GADD45G TREML2 CDK3
SRC CATSPER1 ABTB1 NME6 SH3KBP1 SEC13 GABPA SYNJ2BP IGSF11 CDK9 SH2D1A ANLN HFE KPNA1 SLIT2 NEK5 SPIN4 NFKBIL1 SMC1A TOLLIP CAMK2G PLK2 MAPK8IP1 SVIL ISX
MAP4K5 KLHL14 FRMD8 ERN1 MYO3A TSPYL2 COL1A1 TTC9B TNS2 STK3 RASGRP2 STX3 TTLL13 PARD6B ADRB2 NR4A3 MADD HYDIN NCOA6 SOX9 ASB9 CCNB1 SYDE2 HDAC7 RHOH
EPRS1 FKBP11 NEK7 ANKRD37 USP7 STX17 UHRF2 GRK2 PIGS RPGRIP1 ITPR3 UBE2O ZBED2 TIMP2 HOXD1 GCGR NXPE4 BUB1 RPL27 SIPA1L3 OR51B4 DHRS7B HLA-DMB SHC2 E2F6
POTEE AIP TUBA4A F2RL2 CDH2 KPNB1 ITGAV PAK1 SNAI1 PRL SLITRK1 MAPK9 VSX2 DEDD COMT CDK14 DCHS1 CDH11 BCL2 ALX3 VWA3A NTN3 TNS3 TENM1 GPANK1
PTPN12 COL28A1 AHNAK2 WDR97 ARHGEF28 PCDHGC3 TRIP10 ZNF771 IL10RB ITGAX LAMB3 IGFBP4 GNB4 PLK4 PLD3 JAK1 WDR7 FRS3 LGALS8 ANAPC5 AXIN1 ARHGEF19 GAS6 TXNIP UHMK1
KCNK9 KCNA6 SDK2 EEF1D SRCIN1 PDPK2P HSPD1 SIGLEC15 ZNF548 GABBR2 LINGO3 PLAG1 ITSN1 IRS4 MLLT1 GCN1 PPP1R13L NUDT1 TRIM8 POTEC PCSK9 KRT25 SECISBP2 LRRC40 IL21R
CCL2 PPP1R27 LIMCH1 AKAP7 TULP3 NUDCD2 ADAMTS1 PFKFB3 NPAS2 ADAMTS5 CDH13 PYCR2 CCL11 TAOK2 RICTOR SMARCAL1 DSC3 KLF5 RRAS2 CFAP74 GABRR2 SUSD1 KLHL41 ASB6 PTPN5
COLEC12 ARHGEF25 LRCH4 FBXO31 PPM1F GPR78 RCAN2 LY6D DHX37 PKIB PLEKHG4B LTB4R CELSR1 LGI4 REPS1 GINS1 CCNF C5AR2 EPHB1 LTB B4GALT1 ANAPC11 TLR7 PRKACB SPR
NOTCH1 SOX1 PRF1 MROH1 EHD2 HEPACAM KIF1A HDAC11 ARHGEF26 PCDHB14 MCF2L ABCA1 PROCR MATN3 PKMYT1 CCNG1 UBE3A NMUR1 GNAI3 ANKRD30A LMX1A PTS SEMA4C ZIC1 CDC42BPB
ABHD2 HSPA1L LRWD1 CUL2 TRIM14 SIGLEC5 CDC20B CD48 FETUB SPAG16 POU4F3 ROBO4 CEMIP DNAJC11 PRKN IGLV7-43 EEFSEC MAP3K21 DCAF13 TNFRSF25 CEACAM3 CLSTN1 POU2F3 SLC30A2 DLEC1
ABHD1 SGSM2 COL18A1 IGHV3-33 EBF1 DGKB IRAK4 CD200 TRIM37 OR51B5 PAK2 WDTC1 TM9SF3 PTGFRN LSG1 MOSPD1 AFAP1L2 ADGRV1 TMEFF1 DDC NEDD1 KLF13 RHOQ IGLV1-51 AVPR2
MATN2 VAC14 MOB1B ADD2 CSNK1E TAF4 TPP1 PGLYRP1 ZNF275 GABRG1 IL16 ASAP1 EGFLAM PCDHB13 PTCH1 CILP2 HAPLN2 DNM2 EDN2 UNC13C ARHGAP15 IGKV4-1 HDAC6 MTMR2 NOTCH2
SOX14 CTBP1 PLEKHA2 ANKRD63 PDZD11 MCC UPK1A ARFGAP1 MASP1 CHRNA10 STX12 IL12B KCNK4 RBP4 CPD NR5A1 NIM1K EPAS1 SPCS2 ARMC6 SUGP2 SYT9 ANKRD22 AR LTBR
CRYBB1 NCAM2 TFRC CLEC2L AKAP17A RP2 LSM10 CAB39 FSTL4 KLK8 HS3ST2 CIT PCDHB4 BDKRB2 SLC17A8 TBX1 SKAP2 TBCE GCM1 CCNA1 MARF1 SLITRK3 NDFIP2 CLTC EPHA1
ADCY4 NAB1 GGCT THRA SGSM3 PDCD2 ADIPOQ PKN3 DMGDH TTC27 PTK2 CAPN10 APBA1 MID1 SCRIB PIAS4 PRIM1 ADAMTSL5 HHIP TTLL1 KCNH7 KPNA4 DUSP6 UGCG FCAMR
NR4A2 GDF2 FGF5 PLXNB2 PGR PWWP2B ANKRD19P HP BTD EFHD1 SPTBN1 CSPG5 PCDHGA3 WNK1 STXBP6 RBBP7 DCLK3 CLK4 CHP1 CDK18 GATA4 MAPK12 TGFBI CHRNA9 RPL7
CABIN1 RPS6KC1 NKX3-1 SYNE3 POLDIP3 TBX18 ITGA9 PCDHB3 MAPK6 TNN MMP23B TNNI3K ACTN2 TNFRSF18 NFKBID ZACN SNTA1 SLITRK6 DARS1 RIPK1 PML CLCN2 TRIM21 OOEP NCKIPSD
MYPN PICALM UBD NXF3 AZGP1 ERCC6 FBLN5 CELSR3 SACK1H PPM1D TIRAP PTPN18 ATL1 EGLN2 LY6G6F CHRM3 KCNN1 PRDX1 ADAM20 DSG3 EIF3E DNAJC4 BTG3 KATNB1 MBTPS1
SH2D6 CDKN3 GRIN1 EMX1 PACSIN1 TLR3 ARRB2 UBE2C VSX1 C2CD3 TMEM131 BCL3 TGFBR3 POTEJ NFE2L2 NR1H3 KLF6 NF2 HMGB1 SOX18 LEFTY1 OSR2 UBR4 PRELP ITGA1
AGAP7P NAA15 ENGASE PTPRA COL5A2 CRYAB RAB14 TRPC4 LONRF3 IKZF4 TGFBR2 ABLIM1 AGAP3 PDS5B BAZ2A SLAMF7 SPTLC1 CREB3L2 LAMB1 GADD45A TMPRSS6 ACTA1 GGA1 PKD2 PARS2
CCL25 PCDHA6 CKS1B ITGB7 HGS THAP5 SAAL1 IL1RAPL2 CASQ2 NLRP6 PAFAH1B1 SLCO1B1 CSNK1A1L IGLV3-19 NR1I2 ARNT ADAMTS12 ST7L GRK3 DDAH2 WDSUB1 OXER1 SHC1 PRKRA DYNLRB1
FBLN1 PLA2G4F CHST8 PCDHB8 CHUK DMBT1 FBXW9 RAB43 PCDH8 LAMC2 FBXO6 STAT6 PRDM1 PPARG FUT8 PTGER1 SDF4 FSD1 POTEB2 HIVEP3 ITGB3 MICAL2 BACH1 H1-8 RHOC
RAB11FIP3 AGER IGKV2D-40 SOD1 DENR FGF3 HSPG2 DCBLD1 PPFIBP1 MAP3K14 TAOK3 IGKV1-17 PRAME TRPV4 HECW1 KDM5A ALDH2 CDH23 CACNA1I OS9 DOCK6 SOX7 USO1 THAP12 ABRA
ICAM1 SPRED1 PSAPL1 PSMC4 IGDCC4 GATA2 ZNF777 NCAN TAF6 TFDP3 P2RX3 BAG4 TNPO1 E2F7 SPSB4 NRAS HERC6 CDKN2C IL12A WDR17 PAX5 ARPC5 MRPS16 FAT4 JAK3
BCLAF1 IMMT RPS15 AVL9 ANXA1 ACTN3 ASB7 VSTM4 RPS4X KHDRBS1 HMGB2 POSTN SYMPK SLC25A23 OPCML ADNP SCN2B CD81 MAGIX CDKN2B RUNX2 LGALS12 SLC11A1 NCF2 SOX21
APLF PPP1R2B GAA STK32A BCL11B USF2 MRM3 MYBPC2 TTC39C PARP9 SPSB1 MICOS10 VASP DUSP3 UNC13D NFKBIZ IFT70B CDH15 SIGLEC7 ADCY9 VRK2 LMNTD2 FURIN RIOK3 PTK6
CDYL EGFL7 PCDHB10 DUOX1 TLR5 SH3BP2 ASB13 ANKRD7 HOXD13 FGB KAT14 GABRB2 ADAM9 PCDH17 RAP1GAP PEA15 VEGFA PTCRA CTLA4 TNNI1 DFFA CYTH3 ZNF516 ZNF3 SIRPD
ABCD3 BAX SMAD1 SOX2 NEK9 THRB BTN2A2 GLE1 YWHAH EXOC3L1 GDF10 MAGI1 S100A6 SDC1 CRYGA NUP43 MC1R CASP2 AGMAT BICC1 IGHV3-13 LBP SATB2 ASTN1 HHIPL1
DMPK ALK MRPL49 KCTD15 ZNRF4 PCDHB2 HSD17B12 DDX11 CD5 KAZALD1 CDKL3 LDLRAP1 NCAPH SEMA6C PAX6 ACTN4 TBC1D9B TBX6 PTPN4 ANKRD13B MB WNT3A AANAT FKBPL NUB1
GPHB5 EDA2R DTNA UACA PER3 HCRTR1 RAD50 SNTG2 ATP7B MBD3 ADORA2A TLL2 SBK2 CRNN SPAM1 RAI14 ZCCHC14 GAK ANTXR1 ATP2B4 GAS1 BRAF TRIM72 LDB1 HACE1
EVI5L ZSCAN2 OTOR USP8 RAPGEF1 HOXC4 CARD8 BTG4 PSMD1 TAOK1 DNMT1 SAMD10 FUT2 NEK6 ICOS PRKG2 FADS3 HMGB4 RBFOX1 SIGLECL1 MAP2K1 RPL4 CACHD1 CYLD CASP9
UBE2Q2 DAZL UNCX RNF133 ASB10 SYT8 CAV1 PSMD7 MYL2 PPARD ZAP70 DRD4 CSF1R DEAF1 IL17RE LAMB2 IGHV4-34 ULBP3 TRIM65 H3C1 PIK3R2 WEE1 RTKN2 RNF135 VRK3
LHX4 SRPRB HIF3A AVP SH3BGRL SIX6 SPOPL SRP19 RHOB SH3BGRL3 CACNA2D4 PTPRN2 SCARA3 CLPX IHH M6PR VSIG10 DOCK4 LTBP4 SOX11 PCSK1 CAV3 IDH3B IKBKG CASK
EPB41L1 PCDHA10 AP1B1 TEAD2 SLC8A3 DUSP7 DNAJB6 FLRT2 LCK TNXB ANGPTL1 KANK1 PLEKHA4 REG1A BECN1 NR5A2 PAX4 FOXS1 PSMD3 ITGA2 RIMS3 PKP3 NCOA5 AKAP6 IL21
HTR5A RAD54B GABRA6 NCDN CFHR2 LXN ABL2 TTR IPO11 RHOJ CLPB NOG CEACAM6 HOPX DOC2B RPRD2 ZFP36L2 GAS2L1 FAT1 PSMD9 EIF4EBP1 SNX3 BOC TMOD3 HMOX1
NIBAN1 PDC SARS2 MZF1 PLD6 NIPBL AOPEP STK35 KRT71 ZNF236 ANGPT2 PDX1 NUMBL FCGR2B GRID1 AKAP5 GPR34 RXRA COG6 LRRC7 SEPTIN2 TEX14 SLC7A5 RNF213 EIF4A3
POLR1G GDNF PSME3 IGKC FAM135B MAP1LC3A ELK3 STXBP5L PTGES3 RALGPS1 PSMA7 PLD1 RAB23 ANKRD20A8P TRPC3 EIF2D GPAA1 FCRLA CARHSP1 DUSP22 KLHL2 TBX19 TAF5 SLC12A3 PLPPR2
MMP11 SRMS PPM1A TTC22 LRRC74A CORO1C RAB22A CRYBG1 POGLUT2 TES TRIM13 STBD1 IPO4 CD86 AKT1 PPP1R3B CCNO PEX1 SORBS1 ANKRD36B FMO1 CRYGS LHX3 SCN1A POTEG
ATM WDR26 ILRUN EIF4G2 ACP5 ITGB6 AKAP1 MKNK2 SYNPO2 IGLL1 BMP8A RAD9A COG4 CDKL2 ANKLE1 SRSF10 IPO13 NOS2 ASB2 GLI2 EIF3K SIGLEC9 FGFR4 BCAR3 STK17B
TRAT1 SLC9D1 MYOM3 ADAM15 KLHL21 MPRIP TINAGL1 KCNS1 GALNT3 IGHV1-69 PBRM1 TTC3 CD2 PCDHA2 PLEKHG4 HTR1D OR10A4 PROKR1 GPR62 AK8 HCAR3 DHRS2 LETM1 CSF3 PRKAA1
PIK3C2A S100A12 CALR3 EVPLL SYT12 ASAP2 CD248 SHBG CLCNKB CHRNA6 PCDHB7 HMBOX1 ERG DLL4 NRIP1 ARFGEF3 JRKL ADGRG2 MYO1D CASP14 SP3 DZIP1 CDH8 FLNC POLA2
OTUD7B NECAB3 FRMD5 APRT ABI3BP PRKCE AGO2 PTGER4 SOBP DHX16 CD38 CPVL ERF STK31 CLCF1 PAK4 ERN2 SHE GRIK1 CANX SPTBN2 BARHL2 RAB11A MRPS17 ARHGEF4
HNRNPK GDF6 SOX13 ASB4 CSNK1G3 PIM2 VRK1 NOD2 IKZF2 MCM5 FGFR2 CCAR2 ASB12 CBLL1 SSH2 STIM1 PCDHGA9 CLMP ADAMTS14 ITGA8 KLRK1 NDRG1 DNMBP IGKV1-33 ATXN3
CLK3 DCAF4L2 NKX2-5 SETD5 LIMK2 PLA2G10 NHLH2 MEOX2 CLEC4F CAMP NR2E3 MVB12B SYN1 ADAMTS19 KCNK10 MAPK8IP2 RDH10 ASAP3 LOXL2 PACSIN3 IRX5 PCSK5 PPP1CC EGR1 DNAJC6
BIN3 MAPK7 WDR70 PAPPA SNX14 SOX10 DOK1 NKTR ADAMTSL3 TGM3 KIR2DL5A DPM1 MXRA8 B3GAT3 CCND3 MORN1 ZIC3 ADAMTS4 SYTL4 ITGAL GRIN2D UGT8 MIS18BP1 GJB5 RALGAPB
SNX29 AMBRA1 SENP1 LRTM1 EIF1 ZNF667 DRD2 RB1 HMGB3 RAPGEF2 NR3C2 ULBP1 TTBK1 DUSP4 TRIP6 SATB1 GCHFR PPL PI4KAP2 SPARC EML6 GIMAP5 ANKRD36C ADAMTS15 RGS16
UPK1B ANKRD12 ASPNAT LRTM2 PCDHAC2 EXPH5 IGLV2-8 OPRD1 SOCS2 CASR STIM2 FOXL2 LRRC41 RAX TPCN1 TRMO NLRP1 MYOM1 SGSM1 MAFG DDR2 EREG PRDM12 HNRNPF LRFN3
RAP1GDS1 TAS2R1 MMP1 LANCL1 SIK2 SH3GL2 BPIFA3 MAP4K2 HS3ST3A1 EPB41L5 AGAP4 PEX13 SOWAHC ROBO1 OGA SNX27 LAG3 LY6E TRPV5 SOCS5 ACAN FOXC2 EXOC8 CC2D2A PSEN2
SUN5 BMAL2 IGSF1 MBNL1 PHGDH SLK CD68 PLEKHB2 KCNS2 LRP1B CX3CR1 SCN3B

Kinase: EGFR (epidermal growth factor receptor)
